aromatase excess syndrome
Homo sapiens, Alliance of Genome Resources disease annotations

A reproductive system disease characterized by increased extraglandular aromatization of steroids resulting in heterosexual precocity in males and isosexual precocity in females, and has material basis in autosomal dominant inheritance of fusion of the aromatase gene (CYP19A1) with various partners, brought about by translocations and resulting in gain of function of the CYP19A1 gene.

Identifier: DOID:0090122
Synonyms: AEXS; aromatase deficiency; familial gynecomastia; familial gynecomastia, due to increased aromatase activity; familial hyperestrogenism; female pseudohermaphroditism due to placental aromatase deficiency
Parent terms: is a gynecomastia; is a reproductive system disease; is a inherited metabolic disorder
Evidence codes: IAGP association of genotype and phenotype; IEA electronic annotation

Associated genes (1):
- CYP19A1 (cytochrome P450 family 19 subfamily A member 1): implicated, IAGP | implicated via orthology, IEA based on Cyp19a1 (Mmu)
